fatty acid metabolic process
Dictyostelium discoideum, Gene Ontology annotations

The chemical reactions and pathways involving fatty acids, aliphatic monocarboxylic acids liberated from naturally occurring fats and oils by hydrolysis.

Identifier: GO:0006631
Synonyms: fatty acid metabolism
Parent terms: is a lipid metabolic process; is a monocarboxylic acid metabolic process
Child terms with annotated genes: very long-chain fatty acid metabolic process (15); long-chain fatty acid metabolic process (20); fatty acid biosynthetic process (77); fatty acid catabolic process (36); fatty acid oxidation (30); unsaturated fatty acid metabolic process (18); short-chain fatty acid metabolic process (2); medium-chain fatty acid metabolic process (1)
Aspect: biological process
Evidence codes: IBA biological aspect of ancestor; IEA electronic annotation; IMP mutant phenotype

Genes annotated directly (3):
- fadA (delta 5 fatty acid desaturase): acts upstream of or within, IMP PMID:15632431
- mfeA (hypothetical protein): acts upstream of or within, IMP PMID:12796309
- fcsA (fatty acyl-CoA synthetase): acts upstream of or within, IMP PMID:14629118 | involved in, IEA

Genes annotated directly: involved in, IEA (13):
DDB_G0289993, DDB_G0349042, acoA, DDB_G0276065, DDB_G0270990, DDB_G0288735, DDB_G0271340, fcsB, DDB_G0276245, DDB_G0286669, DDB_G0280465, DDB_G0277477, DDB_G0269724

Genes annotated directly: involved in, IBA (4):
acbA, DDB_G0279561, mecr, DDB_G0284963

Further genes annotated to more specific terms (112):
pks25, abcD2, DDB_G0292110, pks42, DDB_G0290557, pccB, pks8, stlA, DDB_G0283595, DDB_G0289539, abhd, DDB_G0285519, DDB_G0290089, DDB_G0292402, pks19, DDB_G0282341, echs1, pks28, pks40, ndufab1, pks5, abcD1, pks32, acly, DDB_G0286679,
DDB_G0274585, DDB_G0278683, DDB_G0274669, DDB_G0273837, pks39, DDB_G0290225, mfeB, pks10, pks41, pks21, dcd2B, DDB_G0270312, DDB_G0281965, DDB_G0293354, DDB_G0293542, DDB_G0274339, pks15, DDB_G0272012, DDB_G0271730, pks26, pks6, DDB_G0271066, pks33, eloA, DDB_G0271866,
pks9, pks45, pks35, pks13, pks31, pks38, gcdh, auh, DDB_G0288001, DDB_G0273105, DDB_G0287501, DDB_G0283553, DDB_G0275923, pks24, pks3, DDB_G0270558, DDB_G0275269, prpD, DDB_G0288801, pks22, fadB, abcD3, DDB_G0292340, dcd2A, pks30,
DDB_G0278621, DDB_G0282495, cutA, DDB_G0269356, plaA, DDB_G0268346, DDB_G0276337, DDB_G0283551, stlB, etfa, pks16, pks7, pks44, pks2, pks36, DDB_G0289839, pks34, DDB_G0294553, DDB_G0287281, DDB_G0278113, pks17, pks27, gpsn2, DDB_G0277569, DDB_G0294627,
pks18, DDB_G0289147, etfb, pks14, ech1, pks23, DDB_G0276321, DDB_G0291354, pks29, DDB_G0270106, sre1, accA
